cytoplasmic microtubule
Candida dubliniensis CD36, Gene Ontology annotations

Any microtubule in the cytoplasm of a cell.

Identifier: GO:0005881
Parent terms: is a microtubule; part of cytoplasm
Child terms with annotated genes: astral microtubule (3); cortical microtubule (2); cytoplasmic microtubule plus-end (3)
Aspect: cellular component
Evidence codes: IEA electronic annotation

Genes annotated directly (2):
- CD36_34770 (uncharacterized protein): located in, IEA
- TUB2 (beta-1 tubulin): located in, IEA

Further genes annotated to more specific terms (4):
CD36_10560, CD36_87640, KAR3, KIP2
